Organism: Mus musculus
Source: miEAA, miRBase Seed family mature

microRNAs (1):
mmu-miR-1197-3p

microRNA set: AGGACAC
